# kinesin binding (GO:0019894)

Organism: Caenorhabditis elegans
Source: WormEnrichr library GO Molecular Function GeneRIF Predicted zscore
Set type: genes predicted for the term from their co-expression with genes already linked to it

Genes (200):
syg-2, trp-2, unc-41, syg-1, mab-20, gogo-1, cls-3, ptrg-1, Y97E10AR.1, F53C3.5, olrn-1, M03C11.1, che-12, egl-30, unc-40, lrch-1, daf-3, elks-1, gpb-1, bug-1, zoo-1, Y43F8C.3, dop-5, arrd-4, prhg-1,
vab-15, madd-4, R04E5.8, pqn-87, let-526, cdka-1, unc-16, W03G11.4, R10F2.5, unc-10, daf-19, coh-1, egl-2, F10E7.9, pis-1, ptp-1, mig-38, dgk-1, T28D6.4, chd-7, hmr-1, lin-14, set-19, unc-73, unc-86,
miz-1, cam-1, grk-1, K09F5.6, agr-1, magi-1, ctbp-1, vab-1, sax-3, unc-18, trk-1, cla-1, tbc-8, pqn-41, fmi-1, F47G4.4, pag-3, unc-79, dlg-1, sad-1, ccb-1, apa-2, jmjd-3.1, nlr-1, F26F12.3,
ppm-1.H, mpz-1, ncam-1, cnt-2, aat-3, ubc-17, lin-59, dyn-1, K10C3.4, glc-3, zfh-2, unc-2, unc-53, mgl-3, plx-2, zag-1, unc-80, Y50D7A.8, vab-3, zfp-1, cutl-26, daf-5, dep-1, unc-44, aex-3,
rgs-6, F28E10.1, cmk-1, ceh-24, gei-8, syd-1, B0198.3, rin-1, dip-2, mig-39, anoh-2, ZK287.1, F07C6.4, F25F8.1, C35E7.4, cdh-1, madd-2, nca-2, frm-8, C29H12.6, hst-3.2, jac-1, che-2, unc-33, sma-9,
ldb-1, cest-19, lim-4, egl-27, jip-1, daf-1, rbf-1, fmil-1, nrx-1, crb-1, gbb-1, gpa-7, cpna-5, ceh-6, dpy-21, unc-31, qui-1, unc-26, marc-5, sup-37, K05F1.6, set-16, unc-51, dyf-2, T04C9.1,
ddr-2, unc-103, dgk-3, Y73F8A.5, C14A11.2, ceh-44, F33G12.6, mfsd-6, F54C8.6, rimb-1, max-1, jnk-1, ten-1, rig-1, cfi-1, mapk-15, igcm-2, slo-1, plx-1, rpi-2, ddr-1, syd-9, rpm-1, Y54G2A.26, osm-1,
C03H5.6, arcp-1, che-3, lad-2, Y64G10A.7, F07A5.4, sipa-1, spc-1, grk-2, unc-13, tol-1, sam-10, twk-2, ptp-3, sax-7, pac-1, snx-27, nhl-3, Y39G10AR.11, F54E4.3, unc-34, cbp-1, vps-50, wdfy-3, unc-70
